Set: H3K9me3 CD4+ CD25- IL17+ PMA-Ionomcyin stimulated Th17 Primary Cells
Species: Homo sapiens
Database: Enrichr library Epigenomics Roadmap HM ChIP-seq
Set type: genes marked by a histone modification in a cell type, from ChIP-seq
Resource: http://www.roadmapepigenomics.org/

Genes (34):
- BARHL2 (BarH like homeobox 2)
- CASP4 (caspase 4)
- CASP5 (caspase 5)
- GIMAP4 (GTPase, IMAP family member 4)
- GIMAP8 (GTPase, IMAP family member 8)
- KRTAP10-1 (keratin associated protein 10-1)
- KRTAP10-10 (keratin associated protein 10-10)
- KRTAP10-11 (keratin associated protein 10-11)
- KRTAP10-12 (keratin associated protein 10-12)
- KRTAP10-2 (keratin associated protein 10-2)
- KRTAP10-3 (keratin associated protein 10-3)
- KRTAP10-4 (keratin associated protein 10-4)
- KRTAP10-5 (keratin associated protein 10-5)
- KRTAP10-6 (keratin associated protein 10-6)
- KRTAP10-8 (keratin associated protein 10-8)
- KRTAP10-9 (keratin associated protein 10-9)
- MIR379 (microRNA 379)
- NKX3-2 (NK3 homeobox 2)
- OR10AD1 (olfactory receptor family 10 subfamily AD member 1)
- OR10H3 (olfactory receptor family 10 subfamily H member 3)
- OR10H4 (olfactory receptor family 10 subfamily H member 4)
- PARVA (parvin alpha)
- PCDH17 (protocadherin 17)
- PCDHGA5 (protocadherin gamma subfamily A, 5)
- POM121L12 (POM121 transmembrane nucleoporin like 12)
- SLC25A2 (solute carrier family 25 member 2)
- ZNF160 (zinc finger protein 160)
- ZNF347 (zinc finger protein 347)
- ZNF486 (zinc finger protein 486)
- ZNF506 (zinc finger protein 506)
- ZNF665 (zinc finger protein 665)
- ZNF679 (zinc finger protein 679)
- ZNF722 (zinc finger protein 722)
- ZNF735 (zinc finger protein 735)
